GO term: oligosaccharyl transferase activity
Species: Sus scrofa
Database: Gene Ontology annotations
Description: Catalysis of the transfer of a oligosaccharyl group to an acceptor molecule, typically another carbohydrate or a lipid.
Identifier: GO:0004576
Synonyms: oligosaccharide transferase activity
Parent terms: is a hexosyltransferase activity
Child terms with annotated genes: dolichyl-diphosphooligosaccharide-protein glycotransferase activity (2)
Aspect: molecular function
Evidence codes: IEA electronic annotation

Genes annotated directly (2):
- STT3A (STT3 oligosaccharyltransferase complex catalytic subunit A): enables, IEA
- STT3B (STT3 oligosaccharyltransferase complex catalytic subunit B): enables, IEA
